Relations of Homo sapiens QSOX1 in curated interaction databases, through Pathway Commons

QSOX1 interacts with BEGAIN (IntAct/BioGRID) [PMID 21988832]; CA6 (BioGRID) [PMID 33961781]; CCL3 (BioGRID) [PMID 33961781]; CCL3L1 (BioGRID) [PMID 33961781]; CCL3L3 (BioGRID) [PMID 33961781]; CCL4 (BioGRID) [PMID 33961781]; CCL4L1 (BioGRID) [PMID 33961781]; CCL4L2 (BioGRID) [PMID 33961781]; CCR1 (IntAct/BioGRID) [PMID 28298427]; CCR6 (IntAct/BioGRID) [PMID 28298427]; CEACAM8 (BioGRID) [PMID 33961781]; CERS3 (BioGRID) [PMID 33961781]; CHRM4 (IntAct/BioGRID) [PMID 28298427]; CRP (IntAct/BioGRID) [PMID 28514442, 33961781]; CST9L (BioGRID) [PMID 33961781]; CYB5B (BioGRID) [PMID 33961781]; DDX31 (IntAct/BioGRID) [PMID 28514442, 33961781]; DEFA5 (IntAct/BioGRID) [PMID 28514442, 33961781]; DKKL1 (BioGRID) [PMID 33961781]; DNAJA2 (BioGRID) [PMID 33961781]; DNASE1L1 (BioGRID) [PMID 33961781]; DPEP2 (BioGRID) [PMID 33961781]; ELSPBP1 (BioGRID) [PMID 33961781]; ENSA (IntAct/BioGRID) [PMID 28514442]; FBXO2 (BioGRID) [PMID 33961781].
QSOX1 interacts with FBXO6 (BioGRID) [PMID 32409323]; FGF4 (BioGRID) [PMID 33961781]; FIS1 (BioGRID) [PMID 33961781]; FMOD (BioGRID) [PMID 33961781]; FNDC5 (BioGRID) [PMID 33961781]; GLT8D2 (IntAct/BioGRID) [PMID 26186194, 28514442, 33961781]; GOT1 (BioGRID) [PMID 33961781]; HLA-C (BioGRID) [PMID 33961781]; HLA-DPA1 (IntAct/BioGRID) [PMID 26186194, 28514442, 33961781]; IL1R2 (IntAct/BioGRID) [PMID 28514442, 33961781]; INS (BioGRID) [PMID 32457219]; ISLR (BioGRID) [PMID 33961781]; LYPD3 (IntAct/BioGRID) [PMID 26186194, 28514442]; MCM2 (BioGRID) [PMID 25963833]; MFAP4 (BioGRID) [PMID 33961781]; NEK4 (IntAct/BioGRID) [PMID 25798074]; OR2A4 (BioGRID) [PMID 33961781]; PDGFRA (BioGRID) [PMID 33961781]; PHF11 (BioGRID) [PMID 33961781]; PICK1 (BioGRID) [PMID 33961781]; PRG2 (BioGRID) [PMID 33961781]; PRNP (BioGRID) [PMID 36543142]; PVR (IntAct/BioGRID) [PMID 28514442, 33961781]; RANBP9 (BioGRID) [PMID 34383978]; RBM24 (BioGRID) [PMID 26186194].
QSOX1 interacts with RIGI (BioGRID) [PMID 32513696]; RP2 (IntAct/BioGRID) [PMID 26186194, 28514442, 33961781]; SAAL1 (BioGRID) [PMID 33961781]; SCGB2A2 (BioGRID) [PMID 33961781]; SFTPC (BioGRID) [PMID 33961781]; SHANK3 (IntAct/BioGRID) [PMID 21653829]; SLC4A1AP (IntAct/BioGRID) [PMID 30021884]; SOX2 (BioGRID) [PMID 34732716]; SSUH2 (BioGRID) [PMID 33961781]; TEFM (BioGRID) [PMID 33961781]; TMEM106A (BioGRID) [PMID 33961781]; TRIM25 (BioGRID) [PMID 29117863]; TRIM67 (BioGRID) [PMID 36215168]; UBE2D2 (BioGRID) [PMID 22582951]; UBQLN4 (IntAct/BioGRID/HPRD) [PMID 16713569]; WDR5 (BioGRID) [PMID 33022573]; ZDHHC19 (BioGRID) [PMID 33961781]; ZNF154 (BioGRID) [PMID 33961781].